GO term: monoacylglycerol biosynthetic process
Species: Macaca mulatta
Database: Gene Ontology annotations
Description: The chemical reactions and pathways resulting in the formation of monoacylglycerol, any ester of glycerol in which any one of its hydroxyl groups has been acylated with a fatty acid, the other being non-esterified.
Identifier: GO:0006640
Synonyms: monoacylglycerol anabolism; monoacylglycerol biosynthesis; monoacylglycerol formation; monoacylglycerol synthesis; monoglyceride biosynthesis; monoglyceride biosynthetic process
Parent terms: is a monoacylglycerol metabolic process; is a acylglycerol biosynthetic process
Aspect: biological process
Evidence codes: IEA electronic annotation

Genes annotated directly: involved in, IEA (7):
- AWAT2 (acyl-CoA wax alcohol acyltransferase 2)
- DGAT1 (diacylglycerol O-acyltransferase 1)
- DGAT2 (diacylglycerol O-acyltransferase 2)
- DGAT2L6 (diacylglycerol O-acyltransferase 2 like 6)
- MOGAT2 (monoacylglycerol O-acyltransferase 2)
- MOGAT3 (monoacylglycerol O-acyltransferase 3)
- PLA2G4A (phospholipase A2 group IVA)
